Relations of Homo sapiens DRAP1 in MSigDB transcription factor motif sets, through Pathway Commons

DRAP1 has its expression controlled by SF1; SP1; ZBTB14.